posterior lateral line neuromast hair cell development
Macaca mulatta, Gene Ontology annotations

The process whose specific outcome is the progression of a posterior lateral line neuromast hair cell over time, from its formation to the mature structure. A neuromast hair cell is a hair cell that acts as a sensory receptor of the neuromast; it is morphologically polarized as a result of the relative position of the single kinocilium and the clusters of stereocilia on its apical surface. Cell development does not include the steps involved in committing a cell to a specific fate.

Identifier: GO:0035677
Parent terms: is a neuromast hair cell development; part of posterior lateral line neuromast hair cell differentiation
Aspect: biological process
Evidence codes: IBA biological aspect of ancestor; IEA electronic annotation

Genes annotated directly (1):
- TMEM132E (transmembrane protein 132E): involved in, IBA; IEA
